SLTM (Homo sapiens): relations recorded in MSigDB transcription factor motif sets

SLTM has its expression controlled by FOXO4; GATA4; NFE2L1; NR2F2; PDX1; PPARA.